Riboflavin Metabolism
Mus musculus, SMPDB, Enrichment Map gene sets

Identifier: SMP0000070
Note: members projected from human orthologs

Genes (5):
Acp1, Enpp1, Flad1, Rfk, Tyr
